# carbohydrate transport

Organism: Xenopus tropicalis
Source: Gene Ontology annotations
Aspect: biological process
Evidence codes: IBA biological aspect of ancestor; IEA electronic annotation

The directed movement of carbohydrate into, out of or within a cell, or between cells, by means of some agent such as a transporter or pore. Carbohydrates are a group of organic compounds based of the general formula Cx(H2O)y.

Genes annotated directly (4):
- slc50a1 (solute carrier family 50 (sugar efflux transporter), member 1): involved in, IBA
- mfsd2a (major facilitator superfamily domain containing 2A): acts upstream of or within, IEA
- mfsd12 (major facilitator superfamily domain containing 12): acts upstream of or within, IEA
- mfsd2b (major facilitator superfamily domain-containing protein 2b): acts upstream of or within, IEA

Further genes annotated to more specific terms (28):
slc5a2, slc2a1, slc2a11l2, slc45a1, slc2a5, LOC100489930, slc5a1, aqp3, aqp7, slc2a3, slc2a11, slc2a12, aqp9, zfyve9, slc2a9, slc2a4, tmem144, trarg1, slc2a11.3, slc23a2, slc2a9l, aqp10, slc2a8, slc2a10, slc2a7,
LOC116406445, slc2a11.2, slc2a2

Identifier: GO:0008643
Parent terms: is a transport
Child terms with annotated genes: carbohydrate transmembrane transport (28)
